Relations of Homo sapiens DEFB104B in curated interaction databases, through Pathway Commons

DEFB104B interacts with GJA1 (BioGRID) [PMID 35391932]; GNB2 (IntAct/BioGRID) [PMID 28514442]; HRAS (IntAct/BioGRID) [PMID 28514442]; IFI30 (IntAct/BioGRID) [PMID 28514442, 33961781]; PITRM1 (IntAct/BioGRID) [PMID 28514442, 33961781]; PTPRG (IntAct/BioGRID) [PMID 28514442]; RMND1 (IntAct/BioGRID) [PMID 28514442, 33961781].